nuclear pore localization (GO:0051664)
Caenorhabditis elegans, WormEnrichr library GO Biological Process AutoRIF

Set type: genes linked to the term through PubMed papers that mention both

Genes (36):
car-1 emr-1 par-3 lem-3 npp-1 air-2 npp-4 ced-3 zyg-12 ran-1 lmn-1 par-6 him-10 ooc-5 atn-1 mdf-1 unc-83 npp-3 mab-3 lem-2 unc-84 unc-53 anc-1 npp-15 npp-11
npp-8 hsp-16.2 npp-13 mel-28 ced-4 ifet-1 npp-14 npp-19 ima-3 cgh-1 patr-1
